# rhizomelic chondrodysplasia punctata type 5

Organism: Rattus norvegicus
Source: Rat Genome Database disease ontology annotations
Evidence codes: ISO sequence orthology

A rhizomelic chondrodysplasia punctata that has material basis in autosomal recessive inheritance of homozygous or compound heterozygous mutation in the PEX5 gene on chromosome 12p13.31.

Genes annotated directly (1):
- Pex5 (peroxisomal biogenesis factor 5): ISO from OMIM; ISO from ClinVar PMID:25741868

Identifier: DOID:0110854
Synonyms: RCDP5
Parent terms: is a rhizomelic chondrodysplasia punctata
